GO term: positive regulation of branching morphogenesis of a nerve
Species: Canis lupus familiaris
Database: Gene Ontology annotations
Description: Any process that activates or increases the frequency, rate or extent of branching morphogenesis of a nerve.
Identifier: GO:1905492
Synonyms: up regulation of branching morphogenesis of a nerve; up-regulation of branching morphogenesis of a nerve; upregulation of branching morphogenesis of a nerve
Parent terms: is a positive regulation of developmental process; is a positive regulation of multicellular organismal process; is a regulation of branching morphogenesis of a nerve
Regulates: positively regulates branching morphogenesis of a nerve
Aspect: biological process
Evidence codes: IEA electronic annotation

Genes annotated directly (1):
- MAP3K13 (mitogen-activated protein kinase kinase kinase 13): involved in, IEA
